Organism: Homo sapiens
Source: Harmonizome dataset BioGPS Cell Line Gene Expression Profiles (part 1 of 2)
Set type: cell line
Association: gene-cell line associations by differential expression of gene across cell lines
Measurement: gene expression by microarray

High expression (1222):
ITGA1, PHOX2A, SEZ6L, VPS13D, SLC18A3, SLC18A1, SYT5, UNC5B, EPB41L5, ATP7A, MEIS1, ADGRL2, RTN1, MARK1, CALY, DCX, RGS5, STRA6, HAND2-AS1, AMH, SLC4A8, PTPN21, CHRNA5, CHRNA3, GDAP1,
DDX25, EMILIN1, CYP26B1, ISL1, ATRNL1, CSRNP3, MAB21L1, CAMTA1, HOXD9, MAP3K13, RARB, FAM163A, DCLK1, ZFTA, CACNA2D1, SV2C, CTNNA2, SYN2, HIF3A, GAB2, CUX2, FNDC4, NACAD, CRABP2, REC8,
DUSP26, TMEM74B, HS3ST2, FRS3, RUFY3, MAPK11, FZD3, SCN3A, SCN3B, SEZ6L2, SLC8A2, CACNA2D2, NCAM1, FEV, MAPK8IP1, DNAJB5, GRIK5, ADAM22, APLP1, DKK2, NEFM, CLASP2, GPRASP1, SLIT3, DBH,
RBP1, DCHS1, HAND1, EFS, CHRNB4, PLXNA2, ATP1A3, NAALAD2, NRXN2, NRXN1, CYP26A1, GNAZ, TMEM35A, TRIM46, C1orf21, GNAO1, PTGER2, INA, RET, HECTD4, KDM6B, CARTPT, SNAP25, TLX2, TRIL,
CRMP1, RIMBP2, RUNDC3B, RUNDC3A, SMARCD3, TMEM151B, PPFIA3, SMUG1, GAL, GFRA2, NBEA, DACH1, CRB1, CELF3, OGDHL, C14orf132, ESRRG, SLC6A2, MAPRE3, ARAP3, PNMA8A, MYT1L, ZMAT4, NTRK2, DZANK1,
GUCA1A, SLC22A17, ST8SIA3, NCAN, ELAVL4, ICA1, RALGPS1, PPP2R5B, ACHE, PTPRN, APC2, CLIP3, CALCA, VASH1, PRSS12, DTX3, PLEKHA6, MSRB2, FLJ22184, GAREM1, PCBP3, ADGRB2, ADGRB3, CDK5R2, CLSTN3,
NYNRIN, CACNG4, CNTFR, C7, AP3B2, RBMS3, DLK1, LTK, SYT11, ATP6V1G2, KAT6B, MAGIX, SCAMP5, ACTL6B, KIF5C, LINC01587, STMN4, STMN2, DUSP8, KCNQ2, EFNB3, TMOD1, RTN2, ATP6V0A1, SYNGR3,
TCAF1, BEX4, TRO, RUSC1, PRAF2, KIF1B, CHST8, FOXO3, KIDINS220, MYRIP, WDR82, PARP6, ZKSCAN1, BAZ2B, CELSR3, GFOD3P, OAZ2, ATXN7L3B, VGF, APBA2, MAPK7, SOBP, SYNRG, KCTD2, IRGQ,
TRIM24, CACNG2, GATA2, HOXC4, MEGF8, CACNB3, DCAF7, CDKN1B, AKT3, GDI1, PHF21A, PRKRIP1, KCTD7, KLC1, RARA, NFIB, ZC2HC1A, CALCOCO1, MFAP3, PCGF3, GNB2, GABARAP, AP2A2, GNB1, ACADVL,
CIRBP, RBFOX2, DNAJC6, PLXNB1, KDM5B, PBX3, TUBGCP4, ADD3, CASD1, ZMIZ1, NLGN3, ZKSCAN7, BAG6, CEP170, XPNPEP1, FKBP1B, KDM3B, ARID1A, BCOR, CBFA2T2, ZBTB5, LZTS3, AGTPBP1, TUG1, CDK5,
PCDHB12, USP11, ATRX, MYL6B, CAMSAP1, CYB561, SLC38A10, CHD8, SLC35E2B, TCF4, ISYNA1, ADCY6, RASA4, CSRNP2, TUBB3, VPS39, DDAH2, TWIST1, CBX1, CEP162, TRIB2, SOX4, FAM168B, CCNI, IPO9,
FAM131A, WDR6, TNKS, HNRNPA0, HTT, SARAF, CALM1, MTMR4, SHC1, MEIS2, TENM4, RND2, BCL2, MOAP1, SALL2, RALGDS, TSPYL4, TBX3, FSD1, DDC, FXYD6, PHOX2B, SNAP91, SYT1, NKAIN1,
UNC5C, ASTN2, ARB2A, RGS4, RGS7, HAND2, NRCAM, RASL11B, ABCB1, TBX2, PTH2R, ZNF423, MAB21L2, HTR1E, GPR19, MAP3K12, GABRB3, SMAD9, TFAP2B, GNG4, ELN, ZKSCAN8, NSG2, KIF26B, LAMP5,
KCNH2, HOXD10, GDAP1L1, KHK, EYA1, GPR153, ZC4H2, RPH3A, TCEAL2, DPYSL4, NPTX2, YIF1B, NMNAT2, RAPGEFL1, MCC, BACH2, RPS6KA6, SCN5A, CHGA, SOX11, CXXC4, RAI2, LRRTM2, HPCAL4, SCG3,
SCG2, COLEC11, SEPTIN6, ALK, NCALD, CAMKV, NDRG4, ARHGDIG, SHC3, DNMT3A, GDF10, PPM1E, MPPED2, SAMD14, PCSK1N, VIP, RGS9, GMIP, CHD5, TM7SF2, SCN2A, TMSB15A, WNT6, ENTPD4, EXOC7,
ARID4B, CALM2, GNAS, FAM89B, LHFPL2, PPM1G, GNAQ, DKFZP586I1420, SYP, AREL1, ZSWIM8, KLF13, PJA1, INTS1, XYLT1, TSC2, BEX3, CEND1, FAM168A, BRD3, PATZ1, MFAP2, RYBP, ZCCHC14, ARL3,
MOSPD3, CYFIP2, LIMD2, ZNF580, PRCC, TIPRL, ACP2, PRRC2B, TAC3, PTOV1, ADGRL1, TRAK1, SSR2, AGPAT1, TMEFF1, WDCP, C2orf68, GPS1, MYOZ3, DHRS3, MPDZ, ENO2, DOC2B, PUM2, SPSB3,
CADM1, MTX2, PRCP, DZIP3, TLK2, CDK9, KCTD13, SYNJ2BP, ZBED5, GPS2, ASAP2, CHST12, NAV2, POPDC2, RAP1GAP2, MAPRE2, H3-3B, NT5DC2, MAPK8IP2, VPS16, PAFAH1B1, WDR47, NNAT, UBE2Q1, PJA2,
NKIRAS2, NISCH, MAGED1, MMD, E2F1, PSKH1, HS6ST1, EPOR, ROGDI, EML4, CDC42EP3, USP22, CUL9, ZNF629, PTCH1, PGAM2, TBC1D9, ZC3H11A, SEC61A2, LGR5, PTGIR, LEPR, MBTPS2, GCK, TLE2,
ABAT, CRABP1, POU4F2, IGSF1, HOXD3, TAGLN3, RFPL1S, SYN1, HERC2P3, GRK3, SSUH2, KCNC1, GNG3, MAPK10, FGF14, MAGEA10, GRIK2, GALNT6, MAST3, ABCA3, MPP2, BEGAIN, NALF1, DIO3, TMEM121,
ETNK2, GRIA2, CHGB, TMEM59L, SULT4A1, PAK3, CALCB, MAGI2, PROX1, GPRASP3, NFASC, YPEL1, C3orf18, MADD, GAP43, TULP4, CBLN1, FRAS1, EXTL3, TNFRSF25, TMEM94, RAMP1, NDRG2, DHPS, LOC284244,
ZMYM2, ZNF428, ITM2C, RSBN1, PRUNE1, KLHDC3, PIP4K2B, KIF3C, MBOAT2, FLOT2, TSNAXIP1, ACTR1A, TIAM1, FBXW11, PHTF1, SOS1, STRN4, KIF2A, MDK, TTBK2, BSDC1, NUMA1, SERINC1, CD2BP2, HSPA12A,
CDK19, FTSJ3, SIX3, MATCAP2, LYPLA2, NEDD8, PCOLCE, FOXN3, EXTL2, LYPLA2P1, MANSC1, UBXN7, SUMO2, SPAST, HTR2B, SLC4A2, FAM193A, PLCG1, H1-0, FBXO11, NEDD9, EHD3, LRRC49, ABHD8, OSBPL8,
TTC3, DALRD3, CAMKMT, UBXN2B, TUBB2B, NFYA, CLIP2, PLD3, MACO1, PCGF2, WASF1, KBTBD2, CEP68, MSH6, MTA1, PRKAR2B, MEX3D, ZDHHC13, CERS6, NEO1, MAP2K4, MAP1B, SMG6, ORAI2, MINDY1,
SERPINI1, RBM6, ATN1, RUNX1T1, GRK5, ATP8A1, MICAL1, ELAVL2, RAB6B, RNF208, AMT, SNCAIP, MAP2, CD248, RIMS3, ROM1, PPEF1, CHRM3, SEC31B, SLIT1, VASH2, NPY, RAMP2, CLCN4, MYO16,
PARD6A, PTGER1, PMFBP1, LMO1, LMO3, ECEL1, PCDHB6, CD200, SLC12A6, MVB12B, GATA3, STX1A, BEND5, PTH1R, DLG2, NELL2, RFPL2, SEMA6C, ATP1B2, FER1L4, RBM8A, DOK4, NCOA1, MLLT11, DNM1,
CSTPP1, BTBD8, RGS2, PEX19, IRF2BP1, NDST2, ZNF224, KAT6A, GIT1, PGAP4, VEZF1, PPP1R9A, MAPT, POM121, MARCHF6, RGL2, ADD1, ZNF532, TP53BP1, LIN7B, SGSM2, STXBP1, TRIM37, KALRN, SCAP,
CALM3, DHX40, ISOC1, NUDCD3, PIH1D1, RGP1, NCAM2, GTF2I, PDZRN3, ARHGEF7, ZNF12, HDGFL3, SURF1, KIFAP3, PAQR6, MATR3, PHC1, SFXN3, GPAA1, MTMR9, SATB1, B4GALT3, PPP2R5C, SETD5, PDAP1,
RABGAP1, ZNF3, CPE, SCRN1, IGSF3, SPHK2, FAAP100, MBD1, GABARAPL2, CTDNEP1, TTC28, ACVR1B, ASPHD1, CCND1, PSENEN, RAB11B, PRR3, AGAP2, IFT70A, PALM, DHRS12, KIAA0232, TPPP3, ZNF334, CNTLN,
NDNF, F10, RFX7, KCNK3, RNFT2, CELSR2, ABCA2, PGBD5, PLPPR3, SLC26A10P, KCNJ8, SCAPER, GPR162, ADAMTS9, LOC283683, FANCF, CNTN1, CADM4, FAM30A, ABCG1, SOAT2, CADM3, BSN, ZNF821, HMX1,
CIB2, PSME3IP1, USP21, MFAP1, SPTAN1, WDR7, ZMYM4, WDR26, BRD3OS, TSPYL5, CRELD1, JPH3, ZNF292, MRPS14, USP20, PAFAH1B2, FTO, FAM32A, DENND2A, ARHGAP35, CACFD1, CSGALNACT2, MARCKSL1, TIA1, NGFR,
PNMA2, UBE2Z, POGZ, DBN1, RNF44, RAB3A, LEPROTL1, ATP6V0E2, TAF10, EIF4EBP2, PUM1, MSL1, E2F3, SCAMP3, PPP2R1A, B4GALT4, LYN, WIPI2, NR2F1, NES, FEZ1, PIGC, DENND4B, CPSF4, MAP9,
CCDC25, SNRK, CDK5RAP3, RAPGEF2, ARHGDIA, DYRK1A, AQP2, TRAPPC12, CRIP2, RTN3, GTF2F1, CHMP1A, MAPK8IP3, PMS2P3, TUB, PCYOX1L, GABPB1-IT1, SV2A, NARF, ZNF45, RCOR3, GPR161, C6orf47, PPP2R5E, NRSN2,
NEFL, PREPL, ABHD17B, PCBP4, OBSL1, DDHD2, TMEM51, HIVEP2, IRS2, DYNLT1, PAX5, FZD9, NOVA1, PLXNA3, SLC29A3, B3GAT1, LRRN3, APBB3, HOXD1, RIMS2, RGS16, REEP1, DLG4, KCNB1, PPP1R16B,
TSPAN7, SEMA4G, JHY, ISG20L2, TRIO, PRKD2, GCC1, ZNF510, RBM15B, NINL, ZER1, CBX2, IDS, RTF1, NAXD, LRRC8B, OCRL, EPM2AIP1, CCDC28B, ASIC1, CHFR, CCDC90B, ARPP19, GCH1, PPP2R2D,
NSMF, CTSF, FAM169A, TXNIP, CLASP1, POGK, TERF2IP, DPYSL2, DEPDC5, ACE, DHRS7, AP2B1, JUND, ZNF117, FOXJ3, DDX42, BRD1, HELZ, PSMC5, MARK4, CLK2, UBE2D4, TEX2, FSCN1, KIAA0753,
ANGPTL4, PKIA, SLC35E2A, STMN3, ATAT1, SLC39A9, RECQL5, RO60, GTF3C2, VPS45, EXD2, LANCL1, DHX57, EDEM3, HGS, PKD1, MGRN1, ZNF219, DYRK1B, XRCC5, PABPN1, RHOBTB1, DEDD, MED13, INPP5F,
PIAS1, TLE5, RAPGEF5, ZNF195, CA11, ZNF112, MORC2, EPN2, ZSCAN16, NDUFS2, STON1, SPAG6, TRAPPC9, ZNF227, ZFHX4, PODXL2, PTPRH, PDE9A, CNR1, CCNA1, LRRN2, ADGRA2, SPTBN4, GNG7, AGPAT4,
KLHL22, NEFH, RAC3, FAM184A, ZNF711, DNALI1, ELMO1, ZNF175, ATP2B2, THBS4, GABBR1, OTULINL, AP4M1, FRY, TPR, APOLD1, OPRL1, RAPGEF4, NOTCH4, PPIP5K1, AZIN1, EVL, APH1A, GSTA4, FBXW7,
FBXL18, PITPNB, DPYSL3, UNC13A, LOC389906, RAP2A, NREP, SRP14, NONO, RALGAPA1, PDIA6, PGAP1, SSBP3, ELF2, THSD7A, KCTD17, RHOT2, BPTF, FOXK2, H2AZ2, CHN1, BACE1, TNFAIP1, ADNP2, SMC6,
ANKRD17, TSHZ2, MCF2L, SETDB1, HUNK, JAKMIP2, KLF11, TUBB, NOL3, POMZP3, CNP, SMARCE1, GMEB1, GET1, PLCD1, BICRAL, VGLL4, SPRED2, C2CD3, SRC, SMARCD1, ROR2, ABHD17A, ARMC7, PPP1R26,
CAPRIN1, TSPOAP1, PTK7, DIABLO, NCKIPSD, FAM193B, TSPAN31, ABL1, PCDHGC3, TMCC2, MAP7D1, SLC30A9, AGO3, PRAME, TUBB7P, MIA3, RIC8B, TUBB4B, ZBTB18, PDZD7, CCDC92, CTIF, CROCCP2, ZDHHC4, HMBOX1,
ZNF286A, HRH2, SLC4A3, AEBP1, NEK3, AJAP1, DGKI, PEG3, FBXL15, TANC2, PCDHB13, PTPRN2, ZNF529, UBQLN4, CXADR, SPEG, BCL7A, NPDC1, SLC30A3, SEMA4F, PDE3B, SLC25A6, ZNF189, MGAT3, DGCR2,
RPS6KC1, CNNM2, RB1, PRKD3, LTN1, EFNA3, SNX7, CAMK2N1, CERK, SYNE2, CHMP2A, KLHL26, PDE8B, AKAP9, PLPPR2, ANK2, CRCP, UBE2N, KIF13B, ARF5, DCUN1D2, TLE3, ANKRD46, PLPPR4, MLF2,
ZSCAN18, SUPT6H, AFF3, GATAD1, ARHGEF11, POU2F1, APPBP2, DTX2P1-UPK3BP1-PMS2P11, FASTK, WASF3, CCDC181, C14orf93, CLCN5, TAF6, PIN4, CAMSAP2, PDCL, TLR5, SH2B2, EHMT2, PIK3CA, PDE4B, RLN2, ARHGEF40, FAM20B,
RBM4B, DLG5, H1-10, ARID3B, GATA4, IP6K2, LRP6, LIMCH1, AKT1, HHAT, GOLGA8H, POLR2J, SLC17A7, URGCP, ENPP2, CACNA1S, NSD1, GPATCH2L, FAIM2, YBX2, SHOX2, NSG1, CREB5, TEDC2, RAB26,
ANKZF1, STRADA, ASXL1, ATP1B1, NASP, PRKAR1A, RALGAPB, DDX5, NDRG3, HOXC6, DTL, KHDRBS1, UBE3A, PSMD4, NOS1AP, CAND2, DAXX, STUB1, DIS3, NAA60, CLCN6, ZDHHC17, CTRC, TOP6BL, VEGFB,
RGL1, SPECC1L, RNPEP, BDH2, ADAR, MAN2B1, BEX1, SEPTIN7, TGM5, SLC8A1, ASL, ZFHX3, WHR1, FNBP1, TSG101, ZFHX2, KIF3A, RBM5, NEBL, GSE1, CHKB, CSNK1D, DMXL2, KDM7A, RACK1,
BSCL2, MUM1, ZNF24, PI4KA, SIPA1, METRN, SLC25A44, CDK5R1, TRRAP, APC, KLC2, ASAP1, H2BC8, CCNL2, WDR83OS, CKB, LOC155060, SF1, TPST1, RNF5, ZNF136, IP6K1

Low expression (2193):
NOTCH1, MRPL13, SV2B, NOC4L, ELAVL1, RXYLT1, MTERF3, MRPL19, SYPL1, GYG1, MTIF2, CAMP, DUSP11, PEX3, PSMA5, NOP14, MRPS30, ADSL, ELOVL1, RIOX2, ACO2, SLC44A4, TRAF1, NDUFA6, EEF1E1,
EIF2S2, RAP1A, C1QA, CD6, POLR2F, PUS1, SHBG, MTFR1, RIN3, INTS13, XRCC6, GOLT1B, SNRPG, MTHFD1, CCDC59, PNO1, MYC, AGMAT, MIPEP, ABCE1, NADSYN1, SSR1, LGALS9, PSMB10, MAGT1,
ZZEF1, GLRX2, SKIC8, TRIM38, GBE1, TGFBR2, NANS, IL33R, TAP1, MBD2, QTRT2, MTO1, NKX3-1, SNX5, MRPL3, CCDC134, SNAP23, ADGRF5, COMMD8, MPHOSPH6, IARS1, SP100, ATF1, ZFP36L1, RABEPK,
CFLAR, IFITM2, TMED1, RAP2B, DIMT1, CASP8, SLC35A3, MAL, RREB1, PSMD9, VDAC1, MTRR, AK2, IL15RA, ACAT2, SOX2, MRPS15, PQBP1, NAA50, COQ2, PTGDR, ETFB, TXN, ZNF593, PDCD5,
ACTA1, PARP12, NFATC1, ISG20, PEX12, DNAJA3, MRPS22, DESI1, EFCAB14, S100A10, CDKL5, CENPM, PRDX4, H2BC4, FASTKD3, ETFDH, TXLNGY, CINP, BMP10, MTMR8, MRPL11, MRPS12, YBX3, TMED5, CEP83,
MRPL17, WASHC5, SERGEF, OAS2, LMO4, NUP37, ZNHIT6, FAHD2A, CD99, DTWD1, CNIH1, CD2AP, LPP, LCP1, MOS, RBX1, CRNN, CDK12, MRTO4, TRAM1, TMEM267, RAD51B, MRPL16, UQCRFS1, IL5RA,
NOP16, RNF114, PLSCR1, HSD11B1, HCFC2, KCMF1, HSPA9, NOX4, PLAC8, REXO2, CEBPB, NECTIN1, ELAC2, HLA-DMA, ITGAM, PSMG1, LDLR, HTR3A, MYDGF, CYP4A11, EVI5, PRDM13, SLC3A2, ISG15, AATF,
STUM, ITCH, MIP, PIEZO1, GNG13, MAP2K3, NPM1, ARRB1, RTP4, RFK, MICA, CEBPD, CD46, GAPDHS, METTL16, DNAJB12, PKNOX2, AP4E1, PRSS1, CMPK1, TFRC, GLI3, CTNNAL1, MSMO1, CCDC86,
MYLIP, CDH1, PLEKHF2, MRPL15, COTL1, THNSL2, PRICKLE3, PPIAL4A, SLC39A8, SLAMF8, RAE1, SDHB, STAB1, GTF3A, SPIB, GPR39, MRPL22, GCLM, CALHM2, PRKY, UCHL3, MIA, S100A11, NXT1, INSL3,
IKBKB, CSF2RA, STEAP3, DUSP14, LGTN, GRPEL1, AKAP5, NPC1L1, TNXB, OPLAH, NXF3, POLR1F, APOBEC3G, LRRC8E, ARL1, TRIM5, TAF6L, VPREB1, CSF1, CCAR2, MST1L, CHPT1, MFNG, SULF1, TRIP6,
ATXN7L1, MT1F, MMP8, ITPRID2, CD33, SLC15A3, PIN1P1, GCFC2, PAWR, OSGIN1, IFNA21, ZCCHC4, CPSF6, CYP2C19, GLRX3, MBNL1, KIR2DS4, CLIC1, AHR, SLC9A1, TRIM15, TMA16, HLA-E, OASL, PLCB2,
JAK3, BLTP3B, ARSL, VIPR1, IKBKE, CES1, TMEM109, GUCA2B, CPPED1, DNAAF8, AFM, ADH6, PRDX3, RPAIN, DTYMK, CAPN11, SCGB2A2, CSTF1, SUCLG2, PDCD1LG2, PPP1R17, MOCS2, FARS2, MT1H, P2RX6,
IFITM3, PHLDA2, ADRB1, AK5, ALAS1, GHITM, CST2, ADTRP, TNFRSF1A, MRPS35, RIOK2, H2AC18, EFHD2, ESRP1, RASA3, NCOA4, DPT, WHRN, FILIP1L, FOXD2, SUCLG1, SSTR1, ATP5PB, SAT1, H4C7,
MAGEC2, NKX2-5, PTDSS2, PRR5L, SLC11A1, CD58, PPP1R3D, LEMD3, GNB1L, RSU1, RPP40, TMEM39A, TCP11, CHORDC1, GRB10, PYHIN1, ERAP1, CD2, DHRS2, ZNF267, ULBP1, ABCC9, HLA-DOB, EFCAB11, RBM3,
GPN3, TMEM126B, ETF1, ITPR3, GNLY, SLC7A11, HOXA4, UGP2, CNTN5, TTC21B, PRELP, TK2, GAGE3, TRBV10-2, PRMT3, RASSF8, CENPN, CASP5, PYGO1, RPGRIP1, NDUFA9, HERC6, TRDMT1, CYB5B, TNIP2,
PTPRJ, POU3F3, TPCN1, ELP4, GLRA1, ARHGEF38, TPRA1, MOSPD1, CYP20A1, EPB41L2, TACC1, CYB5R2, ABCC2, TOB2, TMEM143, EMP3, CNGA1, SHMT1, CALCRL, ANXA7, IFNA14, ACR, SNUPN, PITRM1, HAVCR1,
TRIM48, LAMC3, EFHC2, SELENOF, TEFM, FAM120A, SDHD, TAP2, INSL6, NLE1, BPIFA1, NBN, HMGCS2, KLHL21, SAR1B, LOC100507397, MRPS18B, SLC15A2, SP140, MMADHC, HGC6.3, DAO, GPER1, CR2, NAMPT,
AP3S1, SLC1A2, FAM3A, QRSL1, CRHR2, PLP1, IL6R, HOXB13, ABCC6, POLR1C, SPG21, FASTKD2, LINC02249, PCDHA2, OR2B6, LBX1, METTL5, TGDS, CA4, LNPEP, ETV6, NPR3, FBXO22, PTGS1, HSD17B1,
APOBEC3B, FCMR, ITGBL1, ADAM20, RNASEL, VAV1, LAP3, ARFGAP3, AGXT, SELPLG, NUP98, PGGT1B, OR7C1, TAF9, ARHGAP10, CEACAM7, ANXA1, SVEP1, SLC47A1, CYP3A43, API5, GRP, CCDC22, ADCY2, SCEL

Set: SHSYSY-RA
